# negative regulation of fat cell differentiation

Organism: Xenopus laevis
Source: Gene Ontology annotations
Aspect: biological process
Evidence codes: ISS sequence or structural similarity

Any process that stops, prevents, or reduces the frequency, rate or extent of adipocyte differentiation.

Genes annotated directly (2):
- zfp36l2.S (ZFP36 ring finger protein-like 2 S homeolog): acts upstream of or within, ISS
- zfp36l2.L (ZFP36 ring finger protein-like 2 L homeolog): acts upstream of or within, ISS

Identifier: GO:0045599
Synonyms: down regulation of fat cell differentiation; down-regulation of fat cell differentiation; downregulation of fat cell differentiation; negative regulation of adipocyte cell differentiation; negative regulation of adipocyte differentiation
Parent terms: is a negative regulation of cell differentiation; is a regulation of fat cell differentiation
Regulates: negatively regulates fat cell differentiation
